fascia adherens
Rattus norvegicus, Gene Ontology annotations

A cell-cell junction that contains the transmembrane protein N-cadherin, which interacts with identical molecules from neighbouring cells to form a tight mechanical intercellular link; forms a large portion of the intercalated disc, the structure at which myofibrils terminate in cardiomyocytes.

Identifier: GO:0005916
Parent terms: is a cell-cell junction; part of intercalated disc
Aspect: cellular component
Evidence codes: IBA biological aspect of ancestor; IDA direct assay; IEA electronic annotation; ISO sequence orthology

Genes annotated directly (6):
- Gja1 (gap junction protein, alpha 1): located in, IDA PMID:16515795; IDA PMID:9851942; IEA; ISO
- Ctnna3 (catenin alpha 3): is active in, IBA | located in, IEA; ISO
- Nrap (nebulin-related anchoring protein): located in, IEA; ISO
- Jup (junction plakoglobin): located in, IDA PMID:16406610
- Dsp (desmoplakin): located in, IDA PMID:16406610
- Cdh2 (cadherin 2): located in, IDA PMID:16515795; IEA; ISO

Genes annotated directly: located in, ISO (7):
- Des (desmin)
- Actn1 (actinin, alpha 1)
- Sptan1 (spectrin, alpha, non-erythrocytic 1)
- Ctnnb1 (catenin beta 1)
- Tln2 (talin 2)
- Xirp1 (xin actin-binding repeat containing 1)
- Vcl (vinculin)
